Organism: Mus musculus
Source: Enrichr library CellMarker 2024
Set type: marker genes of a cell type
Resource: http://bio-bigdata.hrbmu.edu.cn/CellMarker/

Genes (16):
Tnfrsf18, Foxp3, Rel, Cnot6, Mki67, Il2ra, Ikzf2, Nt5e, Cd3e, Lag3, Il1r1, Stat5a, Ctla4, Cd109, Nell1, Ikzf4

Gene set: Regulatory T (Treg) Cell Undefined Mouse
